Organism: Homo sapiens
Source: TargetScan Human 7.2
Method: predicted from conserved seed matches in 3' UTRs; 8mer sites are usually the strongest, then 7mer-m8 and 7mer-A1

Predicted targets whose best site is 7mer-a1 (208):
TNKS2, CFL2, PCSK1, NR2C2, HIC2, MITF, SMARCE1, YIPF5, AQR, CDC73, ANKFY1, SLC7A14, ZMIZ1, PRKAB2, EVI5, PCDH1, GMFB, SLC25A51, HSPB3, HSPH1, STK4, ZBTB7A, EIF5A2, MDK, AGFG1,
DNAJA2, GTPBP8, ZBTB8A, ACSS1, PCGF5, HS6ST1, KRIT1, GOT2, MSANTD4, UBE2Z, VPS36, KCNAB1, YAF2, RAB11A, DR1, STRIP2, TSC22D2, PDE4D, FAM135B, ZNF516, PDE3B, RELT, MFN1, CYBRD1, S1PR1,
ERN1, DNAJC16, CHSY3, KIAA1958, PARD6B, YOD1, SMURF2, SLC71A1, FBXO28, GID4, ETS2, ZNF292, WDR1, SRPX2, UNKL, SALL4, MBLAC2, CNBP, STK24, RBBP5, MMUT, BLCAP, RAB39B, PLCG1, DMD,
SHMT1, TGFBR2, LRIG2, PPP1R3F, SESTD1, TRABD2B, PPP1CB, ZNF664, TLL2, DCBLD2, SLC6A6, PPP2CA, FAM204A, ELOVL6, TBC1D15, MOB3B, TASOR, LRP6, MORC4, EPN2, PDCD4, HSPA4, SESN3, TPD52, PFKM,
AIF1L, PIK3R1, SH3KBP1, C1GALT1, DPYSL3, C21orf91, RETSAT, SCAI, PGR, AGPAT3, HID1, FAM199X, CEP41, TMEM255A, SRP19, ATL3, B3GALNT2, CACNA1C, E2F1, TFAP2C, SAMD4A, NEXMIF, CCND2, LRRC4, SREK1IP1,
SYT11, USP14, ABCG1, RHOBTB3, KLHL15, SLC36A4, NKAP, DHX40, PARD6G, PIK3CA, ACVR2B, PPIL2, AGO3, HIPK2, TMEM167B, MYO10, TBX2, CYTH3, BAK1, ANKH, ZNF704, SLC25A12, PDE10A, PTPRB, MTMR12,
PLXDC2, TFCP2, HERPUD1, USP46, RETREG1, ARL5A, ONECUT2, CBL, OSBPL3, KLLN, ZDHHC21, CRK, GPD1L, ECPAS, TMCC1, VKORC1L1, EMILIN2, ATP11A, TMEM151B, LPIN3, CBARP, MBNL3, SMARCC1, OTUD7B, ENPEP,
NXT2, HAPLN1, FBXO42, ITPA, CHST7, DCUN1D1, RAB2A, SLC5A3, SNTB2, SPTLC2, SORCS1, MBD2, TIPARP, SFMBT1, HIF1AN, MYRF, GOLGA3, ZNF286B, NAA20, GPBP1, FXR1, NEDD4L, JAKMIP3, PPM1H, WDTC1,
SIAH2, THSD7A, MZT1, KCTD9, DLK1, GNS, RGP1, CLCN5

Predicted targets whose best site is 7mer-m8 (375):
MASTL, CLASP1, MMP16, STIM2, PDK3, CCDC80, FZD8, LRRC40, CRKL, ONECUT3, BCAT1, SCN1A, EMC7, SRSF7, SON, IPO7, HACD3, DBN1, NR4A2, KIAA1549, TOR1AIP2, TBX4, CALN1, HECTD2, NECAP2,
MARCHF9, AGMAT, ATF7IP2, ENAH, GDF5-AS1, HOXB4, SHISA7, SLITRK3, WIPF2, AL590483.1, ST6GAL2, MPV17L, ATG14, TMEM123, ACAP2, NDUFS1, CALD1, COMMD3-BMI1, FUT9, TIFAB, CHEK1, BMI1, GATA6, PCSK7, EXO1,
TRIM41, MAGIX, SHTN1, RMDN3, LINC00239, SETD6, MMP19, FLRT3, FKBP5, ARHGEF39, ENSG00000267618, P2RX7, AC140061.12, HLCS, TNKS, SOBP, RTKN2, GPR61, MAP1LC3B, NALF2, RRP8, DAB2, ZC3H12C, RAD51, YWHAQ,
SDHC, DNER, MSI2, USP15, FTL, RBMS3, MRPL11, COLEC10, POPDC1, RAD18, EFS, NLN, DAP, RAP2B, MCTS1, CNKSR3, STAT4, MAK16, NONO, CRYBG1, MAP7, GHITM, TRIM8, TSC22D3, ITGB3,
CHMP7, CAPRIN1, MAPK8IP3, CNPY4, RAB3GAP2, CREB3L2, TLCD5, MIER1, BANP, ABHD14B, PPP2R2C, WRNIP1, CHST8, MOB3C, CALM3, TMEM43, KLF7, FMC1-LUC7L2, DCAF12, SREK1, KCNK1, ZBTB16, MANEAL, NUP88, RIMS4,
SP1, EREG, KMT5B, VLDLR, IL6R, WLS, CHGA, LDLRAD4, SLIT3, CISD1, PPP1R16B, SMU1, NUP37, VSTM4, RAB18, MSL1, ZNF804B, SEC22A, TMEM108, EIF4B, SPCS2, RBM33, MEX3A, CYTH1, HIF1A,
STAG2, PPCS, MEIS2, NDRG3, RSF1, GGCX, PAK1, MTCL3, AZIN1, PPARGC1B, AL161915.1, SKAP2, PRKG1, SYNPO, ASCC2, GPR88, EPOR, SASH1, ATRX, LRRC34, LAS1L, SHB, KAT6B, VIM, TAOK1,
GJD2, SRCAP, UBXN4, PPP1R11, MYL12A, DAG1, TANC2, RAD23B, NEK9, SLC10A7, RSU1, KDM5A, RAD9A, EPC1, TSC1, SENP5, RNF150, PAIP2B, ADAM10, RNF24, DCUN1D3, WAC, SS18, CNOT4, MAPK1IP1L,
MAPK1, KMT2E, OTUD3, MINDY3, MGRN1, SHPK, SCO1, FOXM1, BPTF, TMEM121B, ARID5B, ZMYM4, HELZ, C8orf88, RHPN2, SMTNL2, RPRD2, ASS1, ELAPOR1, TLK2, FLNC, KLHDC10, YWHAE, RNF20, EIF2B1,
AKT3, GBX2, HNRNPF, EMB, ZIC3, TOMM70, SLC10A3, FUS, CA12, E2F2, PFKFB3, MXI1, PTCHD1, SH2D4B, RGS5, HLTF, MED28, ARF3, HS2ST1, ANKRD52, ZNF652, SLC22A3, TWF1, PMPCB, THUMPD3,
ASCC1, SF3B3, RANBP2, ATXN3, APBB2, SERINC3, PTGER3, PHC1, SMAP2, ELOC, XPO1, FHIP2A, CDH2, SMIM15, GDAP1, DDX42, RAP1A, SPTSSA, CPEB1, MYEF2, CNNM2, BICDL2, ZNF280C, LHFPL3, TGFBR1,
GSPT1, ARFGEF2, AC012123.1, MORC3, HUNK, LEPROTL1, FZD3, TRAF7, PDS5A, AP3M1, CASP9, WARS2, SND1, YWHAZ, ZBTB10, MAT2A, PHF1, NRL, NIPAL1, IDE, SFTA3, H3-3B, RAB27A, ORC2, ADGRL1,
TNRC6C, ADGRE5, PHF8, MTF2, ARHGAP44, SERPING1, MRPS25, MIDEAS, CYRIB, ZFP91, PARP8, SEMA3A, IRAK2, RFFL, LUC7L2, TUSC3, KLHL36, GMEB1, PURB, SMG7, DELE1, TMEM200C, VPS39, NCAPD3, TRIM13,
POLE4, FAM117B, RPS24, BCAS3, N4BP1, C15orf61, FSD2, LRRFIP1, CEP15, BMP6, CTPS1, KCNC3, KCMF1, TAX1BP1, NCKAP1, FMNL3, HNRNPC, ALKBH5, EEF1AKMT2, TFAP2B, ILDR2, SSBP2, CELSR3, ULK1, RUNDC1,
ETFBKMT, FRMPD4, NCDN, RUNX1, LAGE3, CTDNEP1, GABRB1, HIVEP2, TBL1X, ETV1, ZNF281, TBX18, SLC7A6OS, BCKDK, CACNA1E, DNAJC3, USP20, CISD2, GPR107, SDK1, PHOX2B, IL1RAPL1, SUPT16H, TMEM192, SOX4

Predicted targets whose best site is 8mer (264):
XIAP, ARMC1, YWHAH, COPS7B, DHDDS, INSM2, NSUN3, DOK6, RAI2, SLC6A8, CPOX, EVX2, LOXL3, MTDH, EYA3, AGPS, SCOC, PCDHA3, PALM2AKAP2, SDHD, BMPR1A, MLLT3, RBM24, TFCP2L1, PBX1,
PCGF3, POLR1C, USP44, PRMT9, PGAP4, PLEKHA5, CYLD, RIMKLA, GTPBP2, LMO3, NRN1, EOGT, TWIST1, TFRC, TRIAP1, PCSK6, GRIN2A, PCDHA5, ST7-OT4, ARL5B, RCN2, SSPN, CDK13, RASA1, PRRT2,
NPFFR1, ELL2, ARMCX2, SMARCD2, MED21, KIN, DBNL, NABP1, CEMIP2, RAP2C, DLGAP4, LTB4R, TNIK, ING5, KDSR, GMCL1, PAPOLA, RBM23, RNF185, CMPK1, DAZAP1, EGR3, TENT4B, SIN3A, EXOC5,
GABRP, PLXNC1, GNAL, INO80D, ST3GAL1, PCDHAC1, QSOX2, CD274, DLX1, RAPGEFL1, CNKSR2, ARPP19, ZNF207, PCDH19, ENTPD4, PCDHA2, NAP1L5, TAMALIN, BMP2K, IRF6, HOXA10, DISP3, MBD1, ZDHHC3, EYA4,
CDK6, STARD4, DHX30, GOLGA1, SLC48A1, RASSF8, ETFA, PPP1R3E, PCDHA8, XRCC5, NXPH4, MRPL22, TPD52L2, SGCB, RGS9BP, KLF13, PLPPR1, IFT57, DLG2, CCR7, NKX2-4, NPAS2, PAQR3, ALG9, RIT1,
PDZD8, VPS37B, ABHD13, CENPF, PCDHA12, RRP1B, CDH20, BOD1L1, DPY30, LMLN, FOXQ1, CSRNP3, RAC1, RPL15, PRKAG2, PCDHAC2, IPO5, SERBP1, PBX3, ESRRG, DENND5B, BAHD1, MINDY2, ARL8B, NUFIP2,
INVS, PCDHA1, CPD, GPR75, XPR1, BCAP29, IKZF1, GABPB2, ANKRD13A, KLHDC9, KIF14, TPM3, WWC2, PCDHA10, PAN3, PSMF1, KLF5, AK4, ZSWIM6, ISL2, PCDHA6, KITLG, AKAP2, TIMM8B, PCDHA11,
CKAP5, DESI2, ADARB1, PLK3, MEX3B, NFIA, RBM7, ZBTB37, KCND3, FANCF, TSHZ3, SH2B3, RXRA, VDAC1, PUS7, ADCYAP1, IGF2BP3, MGAT2, COPS2, NR3C1, SAXO1, CRNKL1, DHX15, PCDHA13, PCDHA7,
NAA40, NEGR1, ZBED6, DCC, ZCCHC8, TMEM64, PRPS1, MRFAP1, DTNA, NRK, HECA, TMEM106B, PTEN, SATB2, UMAD1, PAK5, TRAPPC8, CNOT7, STUM, CREBRF, KCNJ15, SUSD6, PI15, KCNS3, EIF3J,
PYGO2, MN1, MIER3, CACNG2, NRP1, HEY1, GLIS3, SYNGR2, KRI1, PALM2, SLC28A3, LINC01559, TANC1, TM7SF2, PCDHA9, ZC3H7B, TSC22D4, YIPF6, DCP1A, PCDHA4, KDM7A, KLHL14, SLCO1A2, GNAI1, KIAA0825,
PRPF4, PRR14L, SMG1, SPOPL, HAS3, GXYLT1, ARFIP1, WNT9B, SEC63, RUNX1T1, CHIC1, ASH2L, BRWD3, TERF2

microRNA family: miR-320
